Disease: autosomal recessive congenital ichthyosis
Species: Mus musculus
Database: Alliance of Genome Resources disease annotations
Description: An ichthyosis that is characterized by autosomal recessive inheritance and abnormal skin scaling over the whole body due to a defect in keratinization.
Identifier: DOID:0060655
Synonyms: alligator skin; ARCI; congenital ichthyosiform erythroderma; congenital ichthyosiform erythroderma, dry type; congenital ichthyosiform erythrodermas; congenital ichthyosiform erythroderma, wet type
Parent terms: is a autosomal recessive disease; is a physical disorder; is a ichthyosis; is a Genetic Skin Diseases
Child terms with annotated genes: Netherton syndrome (3); Chanarin-Dorfman syndrome (6); autosomal recessive congenital ichthyosis 1 (4); autosomal recessive congenital ichthyosis 2 (1); autosomal recessive congenital ichthyosis 3 (1); autosomal recessive congenital ichthyosis 4A (1); autosomal recessive congenital ichthyosis 4B (4); autosomal recessive congenital ichthyosis 5 (1); autosomal recessive congenital ichthyosis 6 (1); autosomal recessive congenital ichthyosis 8 (1); autosomal recessive congenital ichthyosis 9 (1); autosomal recessive congenital ichthyosis 10 (1); autosomal recessive congenital ichthyosis 11 (1); autosomal recessive congenital ichthyosis 13 (1); autosomal recessive congenital ichthyosis 14 (1); CHILD syndrome (1)
Evidence codes: IEA electronic annotation

Associated genes (3):
- Ercc2 (excision repair cross-complementing rodent repair deficiency, complementation group 2): implicated via orthology, IEA based on ERCC2 (Hsa)
- Casp14 (caspase 14): implicated via orthology, IEA based on CASP14 (Hsa)
- Krt10 (keratin 10): implicated via orthology, IEA based on KRT10 (Hsa)

Further genes annotated to more specific terms (24):
- Abca12 (ATP-binding cassette, sub-family A member 12)
- Abhd4 (abhydrolase domain containing 4)
- Abhd5 (abhydrolase domain containing 5)
- Alox12b (arachidonate 12-lipoxygenase, 12R type)
- Aloxe3 (arachidonate lipoxygenase 3)
- Cers3 (ceramide synthase 3)
- Cst6 (cystatin E/M)
- Cyp4f39 (cytochrome P450, family 4, subfamily f, polypeptide 39)
- Gba1 (glucosylceramidase beta 1)
- Klk5 (kallikrein related-peptidase 5)
- Lipn (lipase family member N)
- Nipal4 (NIPA-like domain containing 4)
- Nsdhl (NAD(P) dependent steroid dehydrogenase-like)
- Piga (phosphatidylinositol glycan anchor biosynthesis, class A)
- Pnpla1 (patatin-like phospholipase domain containing 1)
- Pnpla2 (patatin-like phospholipase domain containing 2)
- Pnpla3 (patatin-like phospholipase domain containing 3)
- Pnpla5 (patatin-like phospholipase domain containing 5)
- Prss8 (serine protease 8 (prostasin))
- Sdr9c7 (4short chain dehydrogenase/reductase family 9C, member 7)
- Spink5 (serine peptidase inhibitor, Kazal type 5)
- St14 (suppression of tumorigenicity 14 (colon carcinoma))
- Sult2b1 (sulfotransferase family, cytosolic, 2B, member 1)
- Tgm1 (transglutaminase 1, K polypeptide)
